Sarcolemma
Homo sapiens, Harmonizome dataset COMPARTMENTS Text-mining Protein Localization Evidence Scores 2025

The outer membrane of a muscle cell, consisting of the plasma membrane, a covering basement membrane (about 100 nm thick and sometimes common to more than one fiber), and the associated loose network of collagen fibers. (Gene Ontology, GO_0042383)

Link: http://amigo.geneontology.org/amigo/term/GO:0042383
Set type: cellular component
Association: protein-cellular component associations from automated text-mining of biomedical literature
Measurement: association by text-mining

Genes (1000):
DMD, RYR2, RYR1, DYSF, CACNA1C, CAV3, UTRN, DAG1, JPH2, MYH14, CKM, SGCA, CKMT2, CKMT1B, CKB, DNAH8, PAX7, SCN5A, SGCD, SLC2A4, CACNA1S, TRDN, SGCG, INS, CALM3,
MYOD1, CALML6, CALML4, CALML3, CALML5, SSPN, MYOG, MYH6, JPH1, QDPR, KCNJ11, CLCN1, TRIM72, SCN4A, NANOS1, GJA1, MYF5, ATP2A2, CACNA1D, DTNA, SNTA1, PRKACG, LAMA2, PRKACB, BIN1,
KCNJ2, MSTN, SLC8A1, CAPN3, AKT1, MYF6, AGXT, ASPH, FXYD1, ATP2A1, TCAP, STAC3, FBF1, SGCB, FKRP, NPPA, KCNH2, CD36, JPH4, CASQ1, CASQ2, IGF1, MYH7, RYR3, KCNJ8,
ADRB2, GAPDH, JPH3, MB, ANK2, FKBP1B, MTM1, SYPL2, AGRN, MYOT, FBXO32, HCN4, KCND3, CAV1, VCL, KCNQ1, FLNC, PPARGC1A, STIM1, FKTN, OBSCN, ABCC8, ANO5, TRPC3, MYL2,
MCU, KCTD11, SCARB2, ACTN2, NANOS3, EDN1, SCARB1, IL6, MYBPC3, ITPR1, ACE, TGFB1, ITPR3, TNNT2, NEB, PXDNL, KCNA5, MTOR, TBC1D4, KCNA3, TRPC1, SNTB1, TNF, PAX3, TRIM63,
CYBB, CSRP3, KCNIP2, ITGA7, SYNM, ANK3, ADRB1, SLMAP, MYH2, PLEC, SLC9A1, PKP2, SLN, INSR, MYH3, KCND2, PDE5A, PIK3CG, FN1, TNNI1, CACNA1F, AKAP6, SYNC, IL1B, PIK3CA,
CACNB2, PIK3CB, CLSTN1, KCNE1, RAPSN, IRS1, CDH15, TRPC6, MUSK, CYCS, POMT1, RAPGEF4, DNM2, GOT2, HSPG2, LMNA, SPEG, TLN1, TLN2, TAC1, RAPGEF3, GJA5, MYOF, CREB1, MAPK3,
POMT2, SRC, CAVIN1, GSK3B, JSRP1, SRL, MYBPC2, FKBP1A, PRKG1, SCN1B, MYH4, MYOZ1, ENTPD2, ANXA6, SNTB2, MYH1, CASP3, KCNA4, CD8A, PPARA, CACNA1G, ACTG1, BDNF, TRPV2, GPT,
KCNJ5, PYGM, AHNAK, ALDH7A1, GATA4, OSTF1, PDE4A, XDH, CACNA2D1, AKAP7, CAMK4, AKAP5, FST, AGTR1, HMGCR, MFN2, CD4, COL6A1, GCG, SLC8B1, NOX4, SGCE, CACNA1H, PPARG, MYL3,
CAV2, BAG3, CAVIN4, SCN1A, KNG1, POPDC2, CD68, CAPN1, ADCY5, TBC1D1, LDB3, RPS6KB1, PVALB, ACTA1, GNAQ, POPDC1, MYH8, LEP, ACTN3, CAMK2G, LTBP4, MBNL1, ACTC1, KCNMA1, FOXO3,
NPPB, MYPN, PIK3C2A, PECAM1, PIK3C3, MEF2C, POMGNT1, SELENON, DES, CTNNB1, BCL2, ANK1, ACHE, TPM1, ORAI1, AKAP1, DSPP, SIRT1, OXT, MYC, GMPPB, KCNJ4, DMPK, HIF1A, CS,
IL10, SLC2A1, FOXO1, JUN, KCNB1, PPIF, MYL7, TP53, CACNB1, POMGNT2, MMP9, SLC5A2, ADRB3, ADCY6, PDK4, DLG1, IFNG, CAPN2, BGN, TBX5, CMYA5, CDH2, NCAM1, CCL2, COPS3,
MYOM3, PDGFRA, FGF17, ADIPOQ, EMD, UCP3, KCNE2, SLC16A3, VDAC1, DUX4, RBM20, FGF6, FGF4, SRF, EGF, PTPRC, TRPC4, HDAC4, GRK2, SLC16A4, ILK, MYMK, FGF10, DSG2, PDE3A,
YIPF1, GFAP, PYGB, FGF18, TRPM4, FGF7, FGF22, FGF9, NFKB1, FGF16, FGF3, SCN8A, ERC2, SCN2A, FGF20, FGF8, COL6A3, PPARD, MBNL2, PDE4D, APP, SCN3B, FGF5, STAT3, JUP,
TRPV4, CACNA1A, FLNA, PRKCA, GPX3, RHOA, LLGL1, GPX2, GPX5, GPX8, DOK7, CTRB1, CTRB2, PYGL, GPX7, GPX6, MICU1, SYNPO2, MYL1, MTHFR, FABP3, SCN3A, APOE, PRKD1, FLNB,
CD34, NCF1, MYL4, DTNB, EGFLAM, CACNA1B, S100A1, MYOZ2, KCNC1, TFAM, XIRP1, IL1A, FOS, TPM2, KCNJ3, FER1L5, NEBL, KCNJ12, CCN2, ANXA2, MYOM1, ESR1, ANXA8L1, CXXC1, HDAC9,
PLEK2, KCNJ18, LARGE1, SLC27A4, PLEK, COL6A2, SPTAN1, VCAM1, PRKAG2, NRG1, NKX2-5, FGF13, POMK, SCN4B, B4GALNT2, POPDC3, NAV1, TRIM32, TNNT3, SRI, TRAT1, TRPV1, GPD1L, STAC, TPM3,
BNIP3, SLC8A3, DNM1L, ANKRD1, TNNT1, SPTBN4, HSPA4, GNE, EHD3, AKAP9, ITPR2, BMP4, MFN1, ARRB1, PDLIM3, KCNE3, EHD2, NFATC3, LAMP2, B3GALNT2, SCN10A, TLR4, ITGB1, FNDC5, KCNE5,
MEF2A, CDC42SE1, TMOD1, ERLN, HSPB7, TMOD4, RXYLT1, ACVR2B, PPARGC1B, AMPH, SMAD2, SLC5A1, CPT2, PITX2, GRIN2B, MUTYH, MBNL3, VWF, POSTN, CDH17, ANXA1, LOX, PKM, KIT, MYOM2,
ICAM1, FIS1, EGFR, ARRB2, MTMR14, PANX1, DCN, COX4I1, MMP2, PARVB, CALR, IL4, GHRL, NR3C2, MORC3, TMOD3, ESRRA, PFKM, COL1A1, STAC2, TIMP1, CNBP, ISL1, SOD1, CTRL,
CHRNA1, CA2, CXCL8, NOS1AP, POMC, SLC4A4, TRIM33, GLB1, NCF2, H1-1, STIM2, TBX18, SCN2B, THBS4, SLC6A8, HMOX1, ENO3, APLN, KLF15, VSTM4, NANOS2, KCNK2, KCNK3, CA3, BAX,
KDR, SGCZ, NGF, HSP90AB1, NEXN, PRKD3, PIEZO1, SLC27A6, SLCO6A1, GRIN2A, CHRNG, GSR, DDI2, BECN1, PXDN, CHRNE, AKAP10, CYBA, SLC16A1, RANGRF, SLC27A1, PDE4B, TMOD2, KCNN3, ITGB1BP2,
HSP90AA1, CELF1, ITGAM, STX4, HPRT1, IGF1R, CCDC78, MYL12B, CAMK2A, ANXA5, DPP4, KLF4, TRIM54, SYNE1, NOL6, MTR, WNT7A, TRPC5, ESRRG, CRPPA, THY1, NRXN1, CPT1B, PLN, PDE3B,
MEF2D, AKT2, CD44, H1-5, SYP, MAOA, TNNI2, ABCC9, DUOX1, SOX2, MAPT, MYOCD, EGR1, SLTM, PTEN, TMEM43, FER1L6, NFATC1, SMAD3, GRIA1, HDAC5, ESR2, CXCR4, TRAPPC11, NRXN2,
ORAI3, ADRA1A, MLYCD, SOD2, LRRC10, CFTR, GLP1R, EHD1, EDNRA, IL2, MAPK12, SQSTM1, ANKRD2, COLQ, IRF6, POU5F1, FGF21, NPY, SDHB, KRT19, LPL, PTGS2, SDF4, PLCB1, SCN9A,
SIRT3, PNPLA2, ATP1A3, SMN1, NR3C1, GPT2, NCF4, TECRL, VCP, TARDBP, ATP1A2, NES, CACNG1, CRYAB, ENTHD1, NPR1, NFATC4, MAPK8, SDHA, CXCL12, MMEL1, GDF11, STK11, PPP2R5A, LGALS4,
IGF2, TJP1, NFE2L2, KCNQ2, PPIG, SST, EPX, F3, KCNJ1, IDH2, MAOB, TTF2, TOMM20, MAP2K1, SMN2, PDE1A, RCAN1, IRS2, ATP4A, ATP12A, UCP2, XIRP2, IL18, SLC8A2, ERBB2,
CCND1, CYP3A4, MTMR1, CAPZA2, LGALS3, KCNN2, MAPK14, MYBPC1, CHRND, KBTBD13, KCNA2, HAND2, NANOG, LIPE, NTRK2, COL3A1, GRB2, CASP9, MGAM, PPP3CB, FYN, KLHL40, CFL2, TBX3, ACSL1,
NID1, FHL2, NTRK1, VAMP2, GRIA2, EEF2, CCR2, PINK1, CANX, CDC42, AKAP13, LOC102724560, IL13, PGM5, ACE2, NT5C1A, HOMER1, HSPA5, TNNC2, MYL11, PMEL, CACNA1E, PLA2G2A, KCNN4, CRH,
SERPINE1, COL1A2, SLC6A3, OTOF, PHF12, APLNR, DNTT, SLC6A4, PCDHA4, TRPA1, ACADVL, ATP1A4, MYH13, LDHA, NOX1, PTK2, NEDD4, TRPM7, PDGFRB, TBL1X, MFF, MAP1LC3B, CAMK2B, CPT1C, PDE1C,
SPRY1, INO80, BCL2L1, ACTN1, CAPZA1, MYL9, RPS6, PLIN5, BCHE, HSPB6, FGF12, COMT, HSPB1, SOX9, PEG3, LOC107985101, ERBB4, H2BC21, MTMR2, MICU2, PGAM2, PROM1, CASR, TBX20, IL17F,
ACADM, IDH1, CCDC51, MAF, SLC2A2, H3-3B, AMPD1, UNC45B, H3C13, PLAT, MED20, OBSL1, GAA, H3C7, SPTBN1, SDHC, ACADL, NEURL2, EIF4EBP1, GRK5, PRKCE, B4GAT1, SNCA, ULK1, PRKN,
MRC1, PLG, PLIN1, H3-5, H3-7, TFRC, SPRY3, H3-4, CTSS, MPO, POGLUT1, CAMKK2, OXTR, TNFSF12, MX1, REM1, RPS6KA1, NPPC, GSN, SDC3, JAG1, THBS1, PRDX2, GAD1, ADCY9,
CAMK2D, SIGMAR1, TRIM21, DPM3, S100A10, IRX4, EDNRB, NRF1, HEY2, PCNA, KRT76, TH, ATP2A3, ENG, PCSK4, SLC4A8, IFIH1, LMOD3, RABIF, HSPB3, HSPB8, LIMS1, CEBPD, DRD2, SYN1,
GPER1, SDC4, HACD1, HSPA9, ARIH2, PFKFB3, RGS2, JAK2, PRDX3, S100B, TRIM26, TGFB3, ORAI2, DUOX2, UCP1, ATP2B1, ZNF804A, SUCLG2, LIF, TRPM8, ADORA1, HSPB2, RPTOR, MAPK7, WNT3A,
KEAP1, ERVW-1, ABCB8, LMOD2, KLHL41, WASL, NOTCH1, EIF2AK3, FGFR1, ACO2, MED12, PEDS1, RGS4, CYP2E1, SLC12A2, TSC2, SHOX2, EPS15, LAMP1, CA4, TTR, ALDH2, ADRA1D, P2RY2, SMPD1,
SLC22A5, TGFB2, HADHB, ATG7, SELE, NPRL2, CAVIN2, CD58, SLC4A7, YAP1, SCN11A, CALM1, CDH5, SLC6A6, CASP1, AASDH, HMGB1, GRM6, NT5E, TNFRSF12A, MAPK1, GLRX, PSEN1, ATP2B4, AHNAK2,
TEK, TSPO, PGK1, GFPT1, KCNA1, MRLN, SPARC, OGN, TRIM67, CDKN2A, CACNG4, VPS72, ARG2, MYH11, STRIT1, MTRR, NHLH1, SREBF1, REL, TRIP10, ZUP1, POTEF, SLC2A5, LAMB1, TINAGL1,
H6PD, BBOX1, AKAP12, CLCN3, IL15, DPT, CACNA2D2, REM2, SNAP23, ATF6, PTK2B, EIF3F, AIF1, TNFRSF1A, ZDHHC5, PRKAR2B, KCNS3, B2M, GDF15, NLRP3, SELENOP, NOX5, ADORA2A, PDYN, ACTA2,
FMR1, DOC2B, KCNC4, DNAJB6, DOLK, MYH7B, NFKBIA, LAMA1, PARVA, EIF4E, HSPA1B, LETM1, CA14, KCNMB1, MSX1, CAPNS1, KCNAB3, ADIPOR1, ACO1, SDHD, USP14, FSTL1, ANXA7, MECP2, SMAD4
